Organism: Xenopus laevis
Source: Alliance of Genome Resources disease annotations
Evidence codes: IEA electronic annotation

Associated genes (85):
- srsf1.S (serine/arginine-rich splicing factor 1 S homeolog): marker via orthology, IEA based on SRSF1 (Hsa)
- ehf.L (ETS homologous factor L homeolog): marker via orthology, IEA based on EHF (Hsa)
- chrna5.L (cholinergic receptor nicotinic alpha 5 subunit L homeolog): implicated via orthology, IEA based on CHRNA5 (Hsa) | marker via orthology, IEA based on CHRNA5 (Hsa)
- ccnd2.L (cyclin D2 L homeolog): implicated via orthology, IEA based on CCND2 (Hsa)
- jmjd6.S (jumonji domain containing 6 S homeolog): marker via orthology, IEA based on JMJD6 (Hsa)
- cyp1b1.S (cytochrome P450 family 1 subfamily B member 1 S homeolog): implicated via orthology, IEA based on CYP1B1 (Hsa)
- fgfr4.S (fibroblast growth factor receptor 4 S homeolog): implicated via orthology, IEA based on FGFR4 (Hsa)
- ddr2.S (discoidin domain receptor tyrosine kinase 2 S homeolog): marker via orthology, IEA based on DDR2 (Hsa)
- ptpn13.L (protein tyrosine phosphatase non-receptor type 13 L homeolog): marker via orthology, IEA based on PTPN13 (Hsa) | implicated via orthology, IEA based on PTPN13 (Hsa)
- gpx1.S (glutathione peroxidase 1 S homeolog): implicated via orthology, IEA based on GPX1 (Hsa)
- tp73.L (tumor protein p73 L homeolog): implicated via orthology, IEA based on TP73 (Hsa)
- dusp6.S (dual specificity phosphatase 6 S homeolog): implicated via orthology, IEA based on DUSP6 (Hsa)
- bsg.S (basigin (Ok blood group) S homeolog): marker via orthology, IEA based on BSG (Hsa)
- prex2.S (phosphatidylinositol-3,4,5-trisphosphate-dependent Rac exchange factor 2 S homeolog): marker via orthology, IEA based on PREX2 (Hsa)
- cblb.S (Cbl proto-oncogene B, E3 ubiquitin protein ligase S homeolog): marker via orthology, IEA based on CBLB (Hsa)
- atm.L (ATM serine/threonine kinase L homeolog): implicated via orthology, IEA based on ATM (Hsa)
- srsf2.S (serine/arginine-rich splicing factor 2 S homeolog): marker via orthology, IEA based on SRSF2 (Hsa)
- fgfr4.L (fibroblast growth factor receptor 4 L homeolog): implicated via orthology, IEA based on FGFR4 (Hsa)
- srsf1.L (serine/arginine-rich splicing factor 1 L homeolog): marker via orthology, IEA based on SRSF1 (Hsa)
- fubp1.L (far upstream element binding protein 1 L homeolog): marker via orthology, IEA based on FUBP1 (Hsa)
- frzb.S (frizzled related protein S homeolog): marker via orthology, IEA based on FRZB (Hsa)
- emx2.L (empty spiracles homeobox 2 L homeolog): marker via orthology, IEA based on EMX2 (Hsa)
- arpc5.L (actin related protein 2/3 complex subunit 5 L homeolog): marker via orthology, IEA based on ARPC5 (Hsa)
- chrnb4.S (cholinergic receptor, nicotinic beta 4 S homeolog): implicated via orthology, IEA based on CHRNB4 (Hsa) | marker via orthology, IEA based on CHRNB4 (Hsa)
- fgf9.L (fibroblast growth factor 9 L homeolog): marker via orthology, IEA based on FGF9 (Hsa)
- ccnd2.S (cyclin D2 S homeolog): implicated via orthology, IEA based on CCND2 (Hsa)
- slc7a5.L (solute carrier family 7 member 5 L homeolog): implicated via orthology, IEA based on SLC7A5 (Hsa)
- bsg.L (basigin (Ok blood group) L homeolog): marker via orthology, IEA based on BSG (Hsa)
- ptch1.S (patched 1 S homeolog): implicated via orthology, IEA based on PTCH1 (Hsa)
- lamc2.L (laminin subunit gamma 2 L homeolog): marker via orthology, IEA based on LAMC2 (Hsa)
- fubp1.S (far upstream element binding protein 1 S homeolog): marker via orthology, IEA based on FUBP1 (Hsa)
- tert.L (telomerase reverse transcriptase L homeolog): implicated via orthology, IEA based on TERT (Hsa)
- ddr2l.S (discoidin domain receptor tyrosine kinase 2 like S homeolog): marker via orthology, IEA based on DDR2 (Hsa)
- ccnd1.S (cyclin D1 S homeolog): marker via orthology, IEA based on CCND1 (Hsa)
- ctnnb1.L (catenin beta 1 L homeolog): marker via orthology, IEA based on CTNNB1 (Hsa)
- src.S (SRC proto-oncogene, non-receptor tyrosine kinase S homeolog): marker via orthology, IEA based on SRC (Hsa)
- ptger2.L (prostaglandin E receptor 2 L homeolog): marker via orthology, IEA based on PTGER2 (Hsa)
- emx2.S (empty spiracles homeobox 2 S homeolog): marker via orthology, IEA based on EMX2 (Hsa)
- idh2.S (isocitrate dehydrogenase 2 (NADP+), mitochondrial S homeolog): implicated via orthology, IEA based on IDH2 (Hsa) | marker via orthology, IEA based on IDH2 (Hsa)
- ptk2.L (protein tyrosine kinase 2 L homeolog): marker via orthology, IEA based on PTK2 (Hsa)
- cycs.L (cytochrome c, somatic L homeolog): marker via orthology, IEA based on CYCS (Hsa)
- dusp6.L (dual specificity phosphatase 6 L homeolog): implicated via orthology, IEA based on DUSP6 (Hsa)
- e2f1.L (E2F transcription factor 1 L homeolog): implicated via orthology, IEA based on E2F1 (Hsa)
- idh1.S (isocitrate dehydrogenase 1 (NADP+) S homeolog): marker via orthology, IEA based on IDH1 (Hsa)
- ehf.S (ETS homologous factor S homeolog): marker via orthology, IEA based on EHF (Hsa)
- cycs.S (cytochrome c, somatic S homeolog): marker via orthology, IEA based on CYCS (Hsa)
- sftpb.L (surfactant, pulmonary-associated protein B L homeolog): implicated via orthology, IEA based on SFTPB (Hsa)
- ptch1.L (patched 1 L homeolog): implicated via orthology, IEA based on PTCH1 (Hsa)
- sftpb.S (surfactant, pulmonary-associated protein B S homeolog): implicated via orthology, IEA based on SFTPB (Hsa)
- ptger2.S (prostaglandin E receptor 2 S homeolog): marker via orthology, IEA based on PTGER2 (Hsa)
- e2f1.S (E2F transcription factor 1 S homeolog): implicated via orthology, IEA based on E2F1 (Hsa)
- frzb.L (frizzled related protein L homeolog): marker via orthology, IEA based on FRZB (Hsa)
- ctnnb1.S (catenin beta 1 S homeolog): marker via orthology, IEA based on CTNNB1 (Hsa)
- cyp1b1.L (cytochrome P450 family 1 subfamily B member 1 L homeolog): implicated via orthology, IEA based on CYP1B1 (Hsa)
- sult1a1.S (sulfotransferase family 1A member 1 S homeolog): implicated via orthology, IEA based on SULT1A1 (Hsa)
- fap.L (fibroblast activation protein alpha L homeolog): marker via orthology, IEA based on FAP (Hsa)
- rad52.S (RAD52 homolog, DNA repair protein S homeolog): implicated via orthology, IEA based on RAD52 (Hsa)
- jmjd6.L (jumonji domain containing 6 L homeolog): marker via orthology, IEA based on JMJD6 (Hsa)
- cblb.L (Cbl proto-oncogene B, E3 ubiquitin protein ligase L homeolog): marker via orthology, IEA based on CBLB (Hsa)
- pole.L (polymerase (DNA directed), epsilon, catalytic subunit L homeolog): implicated via orthology, IEA based on POLE (Hsa)
- zpbp2.L (zona pellucida binding protein 2 L homeolog): marker via orthology, IEA based on ZPBP2 (Hsa)
- ddr2.L (discoidin domain receptor tyrosine kinase 2 L homeolog): marker via orthology, IEA based on DDR2 (Hsa)
- src.L (SRC proto-oncogene, non-receptor tyrosine kinase L homeolog): marker via orthology, IEA based on SRC (Hsa)
- kmt2d.S (lysine methyltransferase 2D S homeolog): implicated via orthology, IEA based on KMT2D (Hsa)
- e2f3.S (E2F transcription factor 3 S homeolog): marker via orthology, IEA based on E2F3 (Hsa)
- arpc5.S (actin related protein 2/3 complex subunit 5 S homeolog): marker via orthology, IEA based on ARPC5 (Hsa)
- ccnd1.L (cyclin D1 L homeolog): marker via orthology, IEA based on CCND1 (Hsa)
- idh2.L (isocitrate dehydrogenase 2 (NADP+), mitochondrial L homeolog): implicated via orthology, IEA based on IDH2 (Hsa) | marker via orthology, IEA based on IDH2 (Hsa)
- atrx.L (ATRX chromatin remodeler L homeolog): marker via orthology, IEA based on ATRX (Hsa)
- srsf2.L (serine/arginine-rich splicing factor 2 L homeolog): marker via orthology, IEA based on SRSF2 (Hsa)
- chrna5.S (cholinergic receptor nicotinic alpha 5 subunit S homeolog): marker via orthology, IEA based on CHRNA5 (Hsa) | implicated via orthology, IEA based on CHRNA5 (Hsa)
- cdk4.S (cyclin-dependent kinase 4 S homeolog): marker via orthology, IEA based on CDK4 (Hsa)
- idh1.L (isocitrate dehydrogenase 1 (NADP+) L homeolog): marker via orthology, IEA based on IDH1 (Hsa)
- chrnb4.L (cholinergic receptor, nicotinic beta 4 L homeolog): implicated via orthology, IEA based on CHRNB4 (Hsa) | marker via orthology, IEA based on CHRNB4 (Hsa)
- clptm1l.S (CLPTM1-like S homeolog): marker via orthology, IEA based on CLPTM1L (Hsa) | implicated via orthology, IEA based on CLPTM1L (Hsa)
- ptk2.S (protein tyrosine kinase 2 S homeolog): marker via orthology, IEA based on PTK2 (Hsa)
- slc7a5.S (solute carrier family 7 member 5 S homeolog): implicated via orthology, IEA based on SLC7A5 (Hsa)
- e2f3.L (E2F transcription factor 3 L homeolog): marker via orthology, IEA based on E2F3 (Hsa)
- xpc.L (xeroderma pigmentosum, complementation group C L homeolog): implicated via orthology, IEA based on XPC (Hsa)
- prex2.L (phosphatidylinositol-3,4,5-trisphosphate-dependent Rac exchange factor 2 L homeolog): marker via orthology, IEA based on PREX2 (Hsa)
- tp73.S (tumor protein p73 S homeolog): implicated via orthology, IEA based on TP73 (Hsa)
- gpx1.L (glutathione peroxidase 1 L homeolog): implicated via orthology, IEA based on GPX1 (Hsa)
- fgf9.S (fibroblast growth factor 9 S homeolog): marker via orthology, IEA based on FGF9 (Hsa)
- kmt2d.L (lysine methyltransferase 2D L homeolog): implicated via orthology, IEA based on KMT2D (Hsa)
- atrx.S (ATRX chromatin remodeler S homeolog): marker via orthology, IEA based on ATRX (Hsa)

Disease: lung squamous cell carcinoma
A non-small cell lung carcinoma that has material basis in the squamous cell.
Identifier: DOID:3907
Synonyms: epidermoid carcinoma of lung; epidermoid cell carcinoma of the lung; LUSC; SCC - Squamous cell carcinoma of lung; Squamous cell carcinoma of lung; squamous cell carcinoma of the lung
Parent terms: is a squamous cell carcinoma; is a lung non-small cell carcinoma
